iModulon: Fnr-1 iModulon
Species: Escherichia coli K-12 MG1655
Database: iModulonDB, dataset modulome
Regulator: Fnr
Function: Transition from aerobic to anaerobic growth; anaerobic reductase and hydrogenase activity
Category: Energy Metabolism
Overlap with the known regulon: precision 75%, recall 4%
Method: independent component analysis of an RNA expression compendium
Expression variance explained: 0.87%

Member genes:
- dmsA (b0894): dimethyl sulfoxide reductase subunit A [Energy production and conversion]
- dmsB (b0895): dimethyl sulfoxide reductase subunit B [Energy production and conversion]
- dmsC (b0896): dimethyl sulfoxide reductase subunit C [Function unknown]
- ynfF (b1588): putative selenate reductase YnfF [Energy production and conversion]
- ynfG (b1589): putative oxidoreductase YnfG [Energy production and conversion]
- hybB (b2995): hydrogenase 2 membrane subunit [Energy production and conversion]
- hybA (b2996): hydrogenase 2 iron-sulfur protein [Energy production and conversion]
- hybO (b2997): hydrogenase 2 small subunit [Energy production and conversion]
- pepE (b4021): peptidase E [Amino acid transport and metabolism]
- fumB (b4122): fumarase B [Energy production and conversion]
- dcuB (b4123): anaerobic C4-dicarboxylate transporter DcuB [Function unknown]
- aspA (b4139): aspartate ammonia-lyase [Amino acid transport and metabolism]
- frdD (b4151): fumarate reductase membrane protein FrdD [Energy production and conversion]
- frdC (b4152): fumarate reductase membrane protein FrdC [Energy production and conversion]
- frdB (b4153): fumarate reductase iron-sulfur protein [Energy production and conversion]
- frdA (b4154): fumarate reductase flavoprotein subunit [Energy production and conversion]
